# Ovarian_Wu05_84genes

Organism: Homo sapiens
Source: GeneSigDB
Tissue: Ovarian
Study organism: Human
Platform: affy_U133A
Source paper: PMID 15486232, SuppTable11

Supplemental Table 1 - Forskolin-Repressed Genes (two fold or more)

Genes (82):
- ACTN1 (actinin alpha 1)
- ADAMTS1 (ADAM metallopeptidase with thrombospondin type 1 motif 1)
- AMOTL2 (angiomotin like 2)
- ARHGAP12 (Rho GTPase activating protein 12)
- ARL4C (ARF like GTPase 4C)
- BACH1 (BTB domain and CNC homolog 1)
- BARD1 (BRCA1 associated RING domain 1)
- BCL10 (BCL10 immune signaling adaptor)
- BIN3 (bridging integrator 3)
- CCN1 (cellular communication network factor 1)
- CDC42EP3 (CDC42 effector protein 3)
- CHD9 (chromodomain helicase DNA binding protein 9)
- CHIC2 (cysteine rich hydrophobic domain 2)
- CXCL1 (C-X-C motif chemokine ligand 1)
- CXCL6 (C-X-C motif chemokine ligand 6)
- CYP24A1 (cytochrome P450 family 24 subfamily A member 1)
- DAPK3 (death associated protein kinase 3)
- DUSP6 (dual specificity phosphatase 6)
- DUSP7 (dual specificity phosphatase 7)
- DYRK2 (dual specificity tyrosine phosphorylation regulated kinase 2)
- EFNB2 (ephrin B2)
- EGR1 (early growth response 1)
- EHD1 (EH domain containing 1)
- ENC1 (ectodermal-neural cortex 1)
- ERF (ETS2 repressor factor)
- FAM13B (family with sequence similarity 13 member B)
- FEM1B (fem-1 homolog B)
- FILIP1L (filamin A interacting protein 1 like)
- FIP1L1 (factor interacting with PAPOLA and CPSF1)
- FOSL1 (FOS like 1, AP-1 transcription factor subunit)
- GADD45A (growth arrest and DNA damage inducible alpha)
- GADD45B (growth arrest and DNA damage inducible beta)
- GARRE1 (granule associated Rac and RHOG effector 1)
- GCH1 (GTP cyclohydrolase 1)
- HEY1 (hes related family bHLH transcription factor with YRPW motif 1)
- HMGA2 (high mobility group AT-hook 2)
- IGF2BP3 (insulin like growth factor 2 mRNA binding protein 3)
- IRF1 (interferon regulatory factor 1)
- JUN (Jun proto-oncogene, AP-1 transcription factor subunit)
- JUNB (JunB proto-oncogene, AP-1 transcription factor subunit)
- KLF10 (KLF transcription factor 10)
- KLF2 (KLF transcription factor 2)
- KRIT1 (KRIT1 ankyrin repeat containing)
- LBR (lamin B receptor)
- LIF (LIF interleukin 6 family cytokine)
- LUC7L3 (LUC7 like 3 pre-mRNA splicing factor)
- MED13L (mediator complex subunit 13L)
- N4BP2L2 (NEDD4 binding protein 2 like 2)
- NAB1 (NGFI-A binding protein 1)
- NAV3 (neuron navigator 3)
- NDC80 (NDC80 kinetochore complex component)
- NR2F2 (nuclear receptor subfamily 2 group F member 2)
- NUP153 (nucleoporin 153)
- NUP54 (nucleoporin 54)
- PLAU (plasminogen activator, urokinase)
- PLK3 (polo like kinase 3)
- PMAIP1 (phorbol-12-myristate-13-acetate-induced protein 1)
- PPP1R13L (protein phosphatase 1 regulatory subunit 13 like)
- PPWD1 (peptidylprolyl isomerase domain and WD repeat containing 1)
- PRR16 (proline rich 16)
- PTX3 (pentraxin 3)
- PXDC1 (PX domain containing 1)
- RCAN1 (regulator of calcineurin 1)
- RDH14 (retinol dehydrogenase 14)
- RFC1 (replication factor C subunit 1)
- RGS3 (regulator of G protein signaling 3)
- RIN2 (Ras and Rab interactor 2)
- RRAD (RRAD, Ras related glycolysis inhibitor and calcium channel regulator)
- SERPINE1 (serpin family E member 1)
- SLFN12 (schlafen family member 12)
- STBD1 (starch binding domain 1)
- SWAP70 (switching B cell complex subunit SWAP70)
- TENT4A (terminal nucleotidyltransferase 4A)
- TNFAIP3 (TNF alpha induced protein 3)
- TRAF5 (TNF receptor associated factor 5)
- TRIB1 (tribbles pseudokinase 1)
- TWIST1 (twist family bHLH transcription factor 1)
- TXNIP (thioredoxin interacting protein)
- UPF3B (UPF3B regulator of nonsense mediated mRNA decay)
- UTP25 (UTP25 small subunit processome component)
- VGLL4 (vestigial like family member 4)
- ZNF217 (zinc finger protein 217)
